Relations of Homo sapiens KCNA7 in MSigDB transcription factor motif sets, through Pathway Commons

KCNA7 has its expression controlled by MAZ; MEF2A.